NFE2L2
Homo sapiens, miEAA, miRTarBase mature

microRNAs (9):
hsa-miR-26b-5p, hsa-miR-142-5p, hsa-miR-106b-3p, hsa-miR-27b-3p, hsa-miR-374a-5p, hsa-miR-144-3p, hsa-miR-153-3p, hsa-miR-27a-3p, hsa-miR-132-5p
